Set: GOBP_TONGUE_DEVELOPMENT
Species: Homo sapiens
Database: MSigDB 2026.2.Hs, GO biological process
Description: tongue development
Exact source: GO:0043586

Members (11):
- CYP26B1 (cytochrome P450 family 26 subfamily B member 1)
- HDAC1 (histone deacetylase 1)
- HDAC2 (histone deacetylase 2)
- INTU (inturned planar cell polarity protein)
- KIT (KIT proto-oncogene, receptor tyrosine kinase)
- NKX2-6 (NK2 homeobox 6)
- SIX1 (SIX homeobox 1)
- SIX4 (SIX homeobox 4)
- TBX1 (T-box transcription factor 1)
- WDPCP (WD repeat containing planar cell polarity effector)
- WNT10A (Wnt family member 10A)
